deacylase activity
Arabidopsis thaliana, Gene Ontology annotations

Catalysis of the reaction: R-CO-X + H2O = R-COOH + HX, hydrolysis of an acyl group or groups from a substrate molecule.

Identifier: GO:0160215
Parent terms: is a catalytic activity
Child terms with annotated genes: aminoacyl-tRNA deacylase activity (13); acyl-CoA hydrolase activity (19); deacetylase activity (20); NAD-dependent protein lysine deacylase activity (2)
Aspect: molecular function
Evidence codes: IEA electronic annotation

Genes annotated directly (3):
- AT2G29590 (Thioesterase superfamily protein): enables, IEA
- AT1G52191 (Thioesterase superfamily protein): enables, IEA
- AT3G16175 (Thioesterase superfamily protein): enables, IEA

Further genes annotated to more specific terms (49):
ALATS, AT1G01710, AT1G04290, AT1G06550, AT1G09620, AT1G44835, AT2G27340, AT2G30650, AT2G30660, AT3G23145, AT3G24360, AT3G58130, AT3G60510, AT3G61200, AT4G00520, AT4G10320, AT4G13360, AT4G16510, AT4G17830, AT4G18460, AT4G31810, AT5G08450, AT5G48370, CHY1, DHNAT1,
DHNAT2, EMB1030, EMB2247, EMB2369, GEK1, HD1, HD2B, HDA05, HDA08, hda10, HDA14, HDA15, hda17, HDA18, HDA2, HDA3, HDA6, HDA7, HDA9, OVA2, pPLAIIIbeta, SRT1, SRT2, TWN2
